Organism: Homo sapiens
Source: Enrichr library Rummagene transcription factors
Set type: gene sets mined from supplementary tables of open-access papers
Resource: https://rummagene.com/

Genes (24):
- ADGRA3 (adhesion G protein-coupled receptor A3)
- ALOX15B (arachidonate 15-lipoxygenase type B)
- APLF (aprataxin and PNKP like factor)
- ARHGAP25 (Rho GTPase activating protein 25)
- ATP6V0A2 (ATPase H+ transporting V0 subunit a2)
- CCDC181 (coiled-coil domain containing 181)
- CTDSPL2 (CTD small phosphatase like 2)
- ENTPD3 (ectonucleoside triphosphate diphosphohydrolase 3)
- FGD6 (FYVE, RhoGEF and PH domain containing 6)
- FGF7 (fibroblast growth factor 7)
- GTPBP3 (GTP binding protein 3, mitochondrial)
- KLHL3 (kelch like family member 3)
- MOCS1 (molybdenum cofactor synthesis 1)
- MPP4 (MAGUK p55 scaffold protein 4)
- NEK11 (NIMA related kinase 11)
- PARD3B (par-3 family cell polarity regulator beta)
- PER3 (period circadian regulator 3)
- PPM1F (protein phosphatase, Mg2+/Mn2+ dependent 1F)
- PTGFR (prostaglandin F receptor)
- SLC10A7 (solute carrier family 10 member 7)
- STAT5B (signal transducer and activator of transcription 5B)
- STPG2 (sperm tail PG-rich repeat containing 2)
- VASH2 (vasohibin 2)
- ZNF575 (zinc finger protein 575)

Gene set: PMC3470785-NIHMS377161-supplement-12.pdf-927-IKZF2 IKZF2
Study: PMC3470785
